Organism: Danio rerio
Source: Alliance of Genome Resources disease annotations
Evidence codes: IEA electronic annotation; TAS traceable author statement

Associated genes (3):
- atp1a3a (ATPase Na+/K+ transporting subunit alpha 3a): implicated via orthology, IEA based on ATP1A3 (Hsa)
- atp1a3b (ATPase Na+/K+ transporting subunit alpha 3b): implicated, TAS (km29) PMID:42116168 | implicated via orthology, IEA based on ATP1A3 (Hsa)
- pla2g6 (phospholipase A2, group VI (cytosolic, calcium-independent)): implicated via orthology, IEA based on PLA2G6 (Hsa)

Disease: dystonia 12
A dystonia that is characterized by asymmetric dystonia and parkinsonism with abrupt onset in young adulthood that has material basis in autosomal dominant inheritance of heterozygous mutation in the gene encoding the alpha-3 subunit of the N,K-ATPase (ATP1A3) on chromosome 19q13.
Identifier: DOID:0090056
Synonyms: DYT12; rapid-onset dystonia-parkinsonism; RDP; TASK-SPECIFIC MOVEMENT DISORDER
Parent terms: is a autosomal dominant disease; is a dystonia
